Gene list: MTF2
Species: Homo sapiens
Database: Harmonizome dataset ChEA Transcription Factor Targets
Description: metal response element binding transcription factor 2.  (NCBI Entrez Gene Database, 22823)
Link: http://www.ncbi.nlm.nih.gov/gene/22823
Set type: transcription factor
Association: target gene-transcription factor associations from low-throughput or high-throughput transcription factor functional studies
Measurement: association by data aggregation

Genes (2903):
EN2, LBH, KLHDC8A, LRFN5, CPNE2, EPHX3, CWH43, MCTP1, ZNF800, ADRA2B, HOXC6, SGK3, SHISAL2B, CSMD3, SOX9, HOXA4, DLX5, POU4F3, LEMD1, FGFR4, B2M, GABRG3, MAPT, GOLGA8A, TPM2,
HS3ST5, CLGN, NRIP1, FGF2, LMX1B, STOX2, HOXA9, PTPN14, CASZ1, GP5, ARHGAP9, CLIP1, LRRC10, WNT6, P2RX5, LST1, DES, ABTB2, SRD5A2, E2F6, GOLIM4, VAV1, ST3GAL1, BLOC1S1, IRX1,
KLHL23, COL25A1, ZNF362, SLC35F2, HHIP, ATP2B3, NEFH, GDF10, AP1G2, CNIH3, DLX6, NIPAL2, VIM, PHLDB2, ABHD15, SYPL2, JUND, CITED1, ULK2, LTBP2, TDRD6, PGAP4, NKX6-2, CACNA1E, FBN2,
MTHFSD, JPH4, TMEM54, WNT2, SCN4B, RGS7BP, PNMA8B, SPHK1, TUB, IL6R, TNFAIP8, NKD2, HOXB7, IRAK3, DNMT3A, OBI1, ACOT1, SIDT2, SLC1A6, CHRNA4, FOSL2, IFT172, DIRAS2, ADGRB3, LOX,
PPP2R2B, CCDC69, R3HDM4, PITPNM1, GAD2, PTPRJ, ALDH1A2, MAMDC4, SYNDIG1L, ATP6V1C2, MPP3, GDPD5, RHBDL3, LMO2, NCMAP, EGR4, TBX21, TNS4, SPOCK2, CNKSR2, COLEC12, RNF103, ANK1, ACVRL1, TMEM215,
MYOD1, CHST3, PAG1, SLC41A2, GAS2L1, GABRA5, HR, HOXB2, UBE2J1, CXCR4, COMMD3, SLC18A3, ADGRG6, SNX24, KLF4, ADCY9, HIC1, GPR156, ADCY5, SPATA3, GRM8, CAPN2, RORC, PPARGC1B, GIT1,
PHKG1, VPS13C, TMEM121B, PCDHGA5, PCDHA1, PCDHGA9, SLC35G2, GJB2, ADAMTS8, NALF1, PCSK2, COL14A1, GPR158, MDGA1, IGFBP5, GRIA2, GNAQ, CD109, KCNB1, ZIC5, AJAP1, KANK4, FAM184A, CLDN10, KCTD1,
NEUROG1, RUSC2, CDK8, RUNX1T1, BSX, SHROOM1, PIK3AP1, SLC39A8, GATA3, MPG, CDX2, RRAGD, ZNF697, RET, FUT4, INSM1, HIPK3, TMEM178A, ZNF23, PAX8, PAQR9, COL27A1, EID1, MAFA, HHAT,
SDC3, SSBP2, ELOVL4, TWIST2, CREG1, NKX3-1, PAX2, FZD10, CASKIN1, PALM2AKAP2, RPS12, SERINC3, RAB27B, PCDHB18P, ECEL1, UFSP1, CACNA1H, RPL30, CPEB1, FBLN7, MSX2, BHLHA9, DOCK8, GATA4, FXYD7,
ARSI, CRHR1, SOAT2, SGPP1, THPO, TMC7, VSTM2B, MSI1, SNAP91, CCR10, SCARF2, WT1, VCPKMT, GRAMD1B, DOK6, CIZ1, FSCN1, PGLS, WHRN, SYCP2, PPM1L, DPP6, RSPO3, KCTD12, FZD4,
CD248, TNFRSF13C, PAPOLB, PHACTR2, TSPAN31, GABRA2, UPF1, NLGN1, PIWIL4, FAM110C, B3GALT5, FOXD4, TMEM108, FGF14, EFHD1, NRGN, ADCY2, CGRRF1, NTF4, RXFP3, HAND2, GOLGA4, CUX1, TLX1, HTR1D,
NETO1, NACC2, TCF12, GCHFR, PCDHAC2, H1-0, BAZ1A, C1QL4, SNTG1, NEXN, CABP1, ISM1, LRP8, COL13A1, GAD1, CGNL1, ACKR5, CRYBA2, KIF1A, NEFM, PLEKHH2, CCDC85A, NINJ1, THBD, PDE1B,
ECE2, SLC16A9, CORIN, ARHGEF26, ANKS6, CREG2, BEND6, KCNMA1, MYB, SLC18B1, FLT3, PPP1R26, CNTROB, NBL1, CHST11, SOWAHD, GDNF, COASY, SEMA5B, WNT16, METRNL, NTM, ZNF804A, KIRREL3, ONECUT1,
TRIL, AQP5, ELFN1, LRRC8C, SBSPON, SLC35D3, ZIC1, ADGRL3, BARHL2, KL, ASIC2, EGR1, GATA2, NKX2-2, N4BP2L2, KAZALD1, EVX1, CNPPD1, EMX1, TMTC1, ITGA1, TAC1, DAB1, SMG9, CYP26A1,
LOXL1, FGD5, PDLIM4, ABCC8, PSMB8, ANO5, PPP3CC, NOTCH2, BMP2, IRF2, COL26A1, HRK, PMAIP1, BCR, TGIF2, CDH6, GPC6, BMAL2, PDE3A, BCORL1, SOX1, CAMK2N1, PHOX2A, SLC16A2, TMEM163,
FOXJ2, KCNQ5, PANX1, PRSS23, SATB1, PLPP4, MATK, CACHD1, PLPPR5, BIN1, IRF5, PELI2, RNF220, FREM2, CHRM1, FAM53B, LMTK1, RTN4RL1, NTMT1, PTHLH, TMEM132E, LRRTM3, SOX4, SHMT2, MSX1,
CLEC2L, ARHGEF15, SFRP1, KCNS3, VAT1L, RPRM, FURIN, GAS6, PTPRO, ABHD5, HLX, NPTX2, RGS9BP, NT5M, STX17, NTF3, GPRC5B, CACNA2D2, ALX4, TUBB3, SELENOF, HHEX, SIX5, ONECUT3, POLR1B,
CBLN1, RARB, ITGA7, ATOH7, PLCL1, KCNMB4, HES6, RAPGEF3, KCNV1, SYNDIG1, TIGD5, SH3BP5, SLC36A4, ARHGEF7, MN1, WNT10B, KBTBD12, SLC67A1, TRNP1, KDR, LPGAT1, FTCD, PRP4K, B3GNT5, CBX8,
NDUFAF3, MC4R, EREG, ASCL1, WNT7B, DBNDD2, NPR2, USP25, CYP46A1, INSM2, ASTN2, PAPPA, NPY, PDCD2, ABCB8, JPH3, SYN2, MYPOP, NELL1, MAB21L1, OSR1, APBA3, FAM78A, SPEN, KLHL30,
GPR176, LEF1, AFAP1L1, GBX2, LRRK1, TNXB, CIDEB, SIAH2, PLK2, CRYBG1, SHCBP1L, SHISAL2A, P3H2, CDX1, DCLK3, PRM3, C2CD2L, LRATD1, SLCO2A1, NTSR2, MRPL34, OLIG2, PDGFRA, RNF152, GBF1,
CACNA2D1, NTRK2, OTOP1, DGKK, COL4A2, C11orf87, VSX2, NFKBIE, MTMR10, KCNJ14, AIF1L, SLC7A10, SCMH1, ADGRB1, LRRN1, KCNC2, SLC38A3, PLPP6, HSF5, CD24, EBF3, DENND5B, DMRT2, NRP1, GJA3,
ITGB4, RORB, KCNG3, SPRN, TRAM1L1, OSMR, KCNK12, BTAF1, AGPAT3, STK32C, POU3F4, SDC1, RTL4, ADD3, ZDHHC2, GALNT10, HTR1B, SMAD3, NPAS2, HOXA11, EFNB2, NPAS3, RAB2A, FOXF2, PRKG2,
CADPS2, LRRC10B, RAVER2, BCL11B, RHOBTB1, RASSF5, MBNL1, TNFSF13B, VGLL2, SYT16, RORA, KCNJ11, SPSB1, CLSTN1, PGCKA1, RNPEP, CHPT1, MACIR, CXCL16, VIPR2, FSD2, APBB1IP, CA7, PPP1R14C, DMRT3,
GPR149, KCNK3, ARSB, FRAS1, BORCS5, RGMA, SLC7A14, WNT11, HRH3, AARD, MACF1, PTH1R, UBE2L3, LYZL6, FLI1, DLGAP2, HOXD8, PTCH1, NOD1, GCGR, GNAL, MAB21L2, ANKRD53, JCAD, PDIA2,
RASEF, INHBB, EMP2, DEF8, MECR, TMEM158, FOXL1, LHPP, LHX9, CAMK4, EPB41L4B, CD34, NGB, ARHGEF10L, VASH1, PRR15, FBLN5, L3MBTL3, RIPPLY3, EBF1, NKAIN3, CYS1, SHH, CDH7, ANKRD13B,
FOSL1, DRAM1, GRIP1, CHRND, MAP3K20, PGK1, C15orf62, RYR2, PTGER3, IRF8, TTLL9, POGK, CUEDC1, SPRYD3, RCOR1, ESPN, GRP, OPALIN, PDE3B, CPNE7, DDN, KLHDC2, PLCB1, ANKH, TEX22,
HIVEP2, GRM7, SHISA2, EFNA3, ASCL2, SFMBT2, AMPD3, SIX2, SEZ6, ZNRF4, HOXD9, GRIA4, NPPC, SLITRK3, SLC16A8, MCC, CDC14B, EMX2, MICALL1, PCDHGA10, CYB5R4, PCDHGB2, NPAS1, PPP4R4, RGS10,
RFX4, SLC34A2, SAPCD2, GLDN, CGAS, PDIA5, MUC1, FIBCD1, IGFBP3, LRFN2, CBX4, RTN1, PCDHGC4, DACT1, FRMPD1, SYT6, SLC25A47, PGBD5, TNP2, CSRNP2, OTP, MECOM, OXT, P4HA2, IL13,
GDPD1, FRZB, GABRB1, PLSCR4, PCDH19, SLC1A1, COL23A1, IGFBP7, KCND3, TUSC1, PCDHGB6, MARCKS, HOXA13, NECAB1, HOXC5, IMP3, ITGA3, SLIT2, TAP1, PPL, WNT9A, GFI1, NKD1, ONECUT2, MAF,
GALNT6, RHBDF1, UBE2E1, CAMK1D, GPC1, PRDM16, PAK5, YIF1A, HOXA5, HMCN2, ANKRD44, VSIG2, GDF7, FADS3, MEIOC, HCN4, PTPRZ1, DTX4, DRD5, ATOH8, BMI1, GPR37, ENTREP2, ARHGEF28, NBEA,
EID2, MIXL1, ARHGAP31, ILF2, SEMA7A, DHRS3, DUOX2, VLDLR, HOXC13, ADHFE1, GUCA1A, PPM1E, ISLR2, PPM1H, PTPN9, NEBL, ANKRD10, DOCK3, RXRG, SMOC2, EML3, KREMEN2, NPDC1, OVOL1, GRB10,
PDE6C, PTGER4, PGR, BNC1, LONRF3, ZPBP2, SLC9A5, FGF11, RAB40B, GJD2, MDFIC, PTGR3, CEBPB, PLIN4, POPDC1, PPP2R5D, CA8, DYRK2, ERICH1, CHD7, SLIT1, ENDOD1, STAMBPL1, CHST7, KCNA2,
GPR101, ZBTB7B, ELOVL7, WNT4, ZNF467, VCAN, CHD3, STAT5B, EPHA8, SV2B, SAMD14, SP9, HOXC4, EPB41L3, COMP, CHMP2A, FHL2, CBR3, ENPP1, TSHZ2, LHX2, CLDN5, CACNA1S, ESYT3, SPATS2L,
CSF1, DOK7, BACH2, AGO4, KCNJ6, MMP14, TEC, SLC6A5, IQSEC2, NR5A1, TIMM22, HTR6, CPM, NCAM1, HPN, TWIST1, HAS3, CAP2, KCNK4, CARD10, SIX1, GABRD, SLC23A3, MLX, VEGFC,
ADORA1, CDK10, SYNE2, MTUS1, WNK2, ATP2B2, BMPR2, CDH16, NKX3-2, RNF180, TRIM58, NR3C1, HOXD11, TNFRSF11A, CXCL5, THBS4, FAM171A1, CORO6, SLC22A3, IFFO2, APBA2, CLCF1, DOP1B, CHRNA3, DLX2,
GPM6B, TMEM200A, CASP8, IKZF1, TFAP2A, CATSPERZ, C18ORF21, FOXE3, DGKZ, DLX3, GATM, LTK, MAN1A1, DNAJB3P, SRP68, SERTM1, ZSWIM5, PTGER1, ITGA9, GRIN2A, GPR45, BMP3, ZFYVE28, PCDH7, TFRC,
STRN, HS3ST1, ISL2, GPR6, KCND2, BCL11A, SLC25A29, DGKI, KRT8, TSHZ3, DLL1, ATOH1, KDELR3, DMRT1, GRWD1, KY, OLIG1, ADM, CDKN2A, TMCO6, GYPC, ZNF703, PLEKHH3, TBC1D9, NR4A3,
NRK, MAPK8IP1, CDH20, HTR1F, SHISA3, EDN3, EXTL1, SLC26A8, CLIP4, PLEC, R3HDML, CAMK2D, PRDM8, NHERF1, AMER2, LGR5, GNAI1, MAEL, PRICKLE1, KCTD8, SPTBN4, IL15RA, BHLHE41, QRFPR, IRS1,
APCDD1, SKIDA1, ESRRA, AP5B1, FAT4, MFHAS1, PMP22, ADCY7, EVX2, RAB3IP, NFIB, LSAMP, HSD17B1, ASS1, LHX1, MB21D2, ADAMTSL5, SHC3, KCNA6, PAX1, PRDM14, ACAD11, KRT83, PCDHGB3, LBX1,
FHOD1, NFKB1, CSGALNACT1, CRIM1, FZD1, OSR2, MAPK14, DONSON, CDC14A, POPDC3, ZC3HAV1, RBM28, FOXL2, ASIC1, BNC2, TMOD2, GJD3, KLHL1, RAB20, SHOX2, FA2H, TIAM2, CSNK2A1, DCLK1, DGKG,
OTX2, CADM1, OBSL1, UAP1L1, DPYSL4, TACR1, TRIM9, IRX3, RTN4RL2, IRX4, FAM110D, TSHZ1, EDIL3, OLFM1, BCAN, FBXW4, SNCAIP, MAL, ZDHHC14, SELENON, TRIM47, ARX, PHF19, KCNN1, HECW2,
VAX2, GHR, AR, NPTX1, DENND11, CTIF, VOPP1, CBLN4, RAMP2, ADAMTS5, PDE4DIP, TRMT112, KCNS2, SALL3, FSD1L, SAMD4A, C1orf115, HPS4, SGPP2, RHOBTB3, METTL24, PEX6, PRLHR, FOXP2, RERG,
ZFHX3, LANCL3, TRARG1, MDGA2, MEIS1, EIF5A2, GPR108, DCTN3, PRKG1, GLI3, LAMP5, IKZF3, DUSP8, CNNM4, TBX1, PHPT1, DSCAML1, PIM1, CLIC6, FLT1, CBLN2, PCDH1, BRSK2, CTDSPL, EGR3,
PLCL2, RAB6B, HRH2, DHH, POU2F3, BICC1, GRB14, VPS13A, NRARP, KIF26B, CACNA1G, TMEM102, BAIAP2L1, ICA1L, OTUD7A, GNAT1, NALF2, PCDHB17P, CERK, INHBA, TRPM6, GATA6, GAS1, SLITRK5, MFSD2A,
HABP4, GNAS, PFDN4, ITPRIPL2, RGS20, PCDHA10, SLC7A2, PITX3, ZNF25, GPR135, PLCXD3, SLC35F3, ADAP1, NANOS3, AREG, SGCZ, FGF9, HES7, PDE11A, EYA1, DMGDH, ERBB2, SCUBE1, NPB, SEMA6D,
RTL5, DYSF, ST3GAL6, EMILIN2, DAAM2, FAM181B, SHC4, KCNH5, MAPKAPK2, PDE10A, PHLDA2, KCNIP1, LEPR, SOWAHA, GNG11, BMPER, TDRD1, CNNM1, VEGFA, NELL2, PDLIM2, HOXA7, LPL, ACAN, SLC22A4,
PHF2, LOC101928991, PANK4, NOS1AP, ARNT2, CEBPA, TBX15, IFIH1, AMIGO2, NHLH2, SCUBE3, RAP2B, FOXO6, CABP7, ZC3HAV1L, LMX1A, STAC2, IQCF3, CHD5, ACVR1, C2CD2, KCNC4, MOXD1, SPTBN2, DYNC1I1,
ST6GALNAC5, HOXA2, BAHD1, EGFLAM, PCDHB11, RIMS2, ZNF503, GPR63, MESP1, PDGFB, CD14, MTUS2, ALCAM, LOC646862, HECTD2, SLC8A3, PITX1, SUSD4, PCDHGC5, B3GAT2, UHRF2, FAM131B, PVALB, MIA2, GPR84,
SHTN1, IGFBP6, ARHGAP6, TMEFF2, ACVR1C, SKOR1, HOXB6, AMIGO1, HOXD12, AQP6, RIPK4, LYPD1, SLC12A5, HOXD3, PTF1A, EFNA1, PITPNM3, GAS2L2, BTN1A1, ZIC2, PRR18, NAGS, CACNG4, VWA2, EFR3B,
LY6H, P2RY2, SLC5A8, RIMBP3, MLST8, MKX, PRDM12, HPCAL1, DNER, ESAM, PODXL, CAV2, NFATC2, SPOCK3, ITGB3, SYNM, SLC45A3, ADCY8, AVPR1A, FOXD2, GSX2, HOXD4, ZNRD2, ADCY3, RAP1GAP,
NKX2-6, MMP15, HOXB8, VAMP5, RGMB, NAE1, PROM1, SNCB, SAV1, ARHGAP10, CFAP65, NGF, LTB, ANKRD27, MPPED1, DENND2D, WNT3, BHLHE40, KLHL40, CDH3, PXDC1, GSN, BAD, DPF3, FICD,
PANX2, OPRD1, LYZL4, INKA1, TMEM229B, PAQR5, MMS19, TRIM62, KCNK15, CILP2, ACOT6, ADAM22, SLCO3A1, DOK1, P2RY6, WHAMM, NOTUM, ARHGEF17, UCN, GRIN2B, TLX3, AMN, PPP1R3D, TLE2, GCAT,
ZNF354B, SMAD9, VAX1, SHANK2, TRPC3, ST8SIA2, IL36R, PIGQ, PTPRE, TGFB2, DIPK1C, TFAP2C, B4GALT4, CHSY3, BLVRB, SPOCK1, CYP26C1, TRPC6, VSTM4, LGI4, GALNT14, DUSP15, ASPDH, CACNA2D3, PRKCA,
ST8SIA5, SLC47A2, VPS25, SIRPA, TTC38, MAMLD1, STARD3, FLT4, SHROOM3, FGF16, LIN7A, TOR3A, ANKRD13D, POU4F1, DLGAP3, CALN1, TGFBR2, SFRP2, ABCG4, TTC34, EML1, SOX21, RPL7, ROR1, MEOX2,
GLIS1, DUSP2, PCDHGB7, FOXB1, PROSER2, MFSD6, ADAMTS18, TCFL5, RIMS4, NFATC1, C19orf53, NEURL1B, ST3GAL5, VSX1, EN1, GKAP1, ZNF641, PCDH8, TSC22D3, SLC47A1, SLC16A12, VGF, WNT1, ADAMTS17, MTO1,
DZIP1L, CDC42EP3, CELSR2, JUN, RAP1GAP2, ALX3, PCDHA5, TRIO, TRIM44, PREX2, FGF3, AK5, TMBIM4, ROM1, UNC5B, SATB2, ADGRA2, LDLRAD4, BMP1, FZD2, KCNJ3, KCNK9, STAU2, ZFYVE21, HTRA1,
HOXC11, MAN1C1, FNDC5, ZNF827, ETNK2, NR3C2, GABRA4, HOXA1, PRSS46P, HOXB1, HMX3, AATF, TCEA2, RAB3B, PRMT8, SMARCA2, FOXF1, COX19, NRAP, LRIG1, ACHE, AHCY, PIK3CD, PCSK9, MPDZ,
KNDC1, SOCS1, SERTAD4, FOXS1, PLLP, HAND1, ADCYAP1R1, KCNAB3, CHST15, ST8SIA1, SEMA3C, SPON1, PALM3, GUCY2EP, DUSP7, ARHGAP24, KCNQ2, KBTBD13, ADRA1D, FBP1, HAPLN4, SOX6, MAP6D1, POU3F1, NKAIN2,
GRIK1, FOXA1, ZEB1, TM6SF1, STAC, PCDHA6, KCNF1, DUSP26, UGT1A1, ARHGAP20, HS3ST3B1, TBC1D1, ASAP2, ELAC1, ASPNAT, GXYLT2, RPRML, ACR, TESC, GPR27, SHANK3, LIPG, LUZP2, KLRG2, TRIM36,
SLC13A5, SERF1A, ADAMTS7, ANO10, ADCY6, PTGDR, RBP4, ZNF296, NGEF, RHOB, DPAGT1, IL7, MOCOS, RGS7, CDC50B, NFIX, HIP1R, BHLHE23, PCDHB3, PDE5A, DPP4, CIBAR1, PRKAR2A, RUNX1, SNX7,
KIAA1549L, VAV3, LGALS12, TRPC5, TMEM171, DPH1, SOX7, ZFPM2, GNG12, SUSD5, DMRTA1, FRMD3, CBFA2T3, KIF3A, NKX2-8, PLD5, PXDN, JAM3, NKX1-2, SHC2, ZMYND15, SYT10, ATP11A, DCAF12L1, SEPTIN3,
ACTR5, HCN2, NR2F2, KLHL15, ADGRG1, OCLN, PCDH10, SEZ6L, DUOXA2, MLXIPL, MANSC1, RBM24, HENMT1, ESYT2, GIPC2, LMO1, DOC2B, KCNQ4, FRMD6, TBX5, SPRY1, WAC, RBPJL, MAPK15, CDC42SE2,
LRRN4, SKOR2, ZNF423, PARD3B, SMAD7, CHRM3, LRRFIP1, PRM2, BARX1, SLC24A2, N4BP2L1, KCNA3, CNTNAP1, KIT, DLEU7, CEBPD, ZMYND11, CDPF1, MBP, PRTG, PXYLP1, DLX1, EMID1, SLC22A23, CD83,
NIN, KIF7, FMNL1, PRRX2, ADGRB2, DDA1, TTC39A, PCDHA9, TRADD, TRIB1, RNF144A, UNC13B, TDRKH, PRAG1, NUDT4, FITM2, ADRA2A, LRRC4, GYG1, LPAR3, NAB1, SLC32A1, SORCS3, BHMT2, DPP10,
RREB1, PTPN5, SSTR1, PARD6G, PCDH17, BOLL, CYGB, SLC17A7, EIF4E3, GALNT3, PKDCC, SCNN1B, HMX2, GRIK2, CIDEA, CACNA1A, RSPO2, PRSS12, IGFBPL1, IGF2BP2, TRAF5, NGFR, SLC6A1, HOXA6, OLFM2,
SORCS1, ELFN2, KRT18, CHST2, CNOT6L, ZNF483, NOG, CDH4, KBTBD2, MYO16, ALOXE3, BDNF, FEZF2, RNF128, RIMS1, CXCL1, FGFBP3, RTN4R, TJP1, BLTP3A, TP73, KCTD15, KITLG, CA4, B4GALNT1,
GABRA1, BARHL1, NHERF4, DRD4, PDE4A, GLRA1, GDA, CXCL14, GPR12, HIVEP1, PARM1, NPY2R, ATP12A, MYRIP, DDAH1, RND3, SERPINE2, MYL3, IL1RAPL2, CRHBP, GUCY1B1, TPM1, RNF39, PRR16, MAFB,
PRKCQ, ADRA1A, GPR88, PITX2, NXN, EPHB2, CSMD1, PEX2, IRF4, SESN1, HOXD10, ZDHHC23, RAI2, CNRIP1, MRAS, NCAM2, LTB4R2, FAM163A, SP5, TPPP, UNC5D, DUSP9, MEGF11, NCALD, WDR54,
PRKCE, CUL9, STRIP2, GREM2, IRX5, HCN1, NKX2-3, SLC2A13, TBKBP1, EPHB1, TBXT, PCDHA4, FAM43B, TFAP2B, CDH11, GCKR, NTRK3, CELF4, NRG3, ADAD1, ZNF541, PCDHB4, BMP6, PHLPP2, S1PR1,
GRM4, CRLF1, CLDN23, NAV1, PGBDF, NDN, NTNG1, NTN4, ETV3, PKDREJ, GALNT17, GPR142, TTC39C, MCAM, UBE2W, KHDRBS2, NRCAM, MNX1, NRN1, HTR5BP, CYBRD1, HEYL, HNF1B, TLE1, FBXO39,
BCL2, PLK5, WSCD1, HSPA1B, VASH2, ENOX1, FXYD5, CPE, OPCML, RASGEF1C, PDGFRB, BMP8B, EPHA6, FBN1, LYN, PDE8A, ADRA2C, RRS1, ACTRT3, NSMAF, ACSS1, FNDC4, ID4, APLP2, PPP1R16B,
ABCC3, AJM1, SLIT3, GJB6, SYT7, TSC22D2, RIN3, FGF5, CNR1, DLK2, GRID2, RUFY4, COL19A1, ARHGAP26, GRM1, DLL4, FAR2, RASL10A, SCNN1A, FGF12, SUSD6, HELT, SOX3, HSF4, COL15A1,
CALCR, RASGRF2, MFAP3L, RFX6, IGF2, IRX2, SFTPC, FBXO16, ANTXR2, KCNE5, DUSP4, EDNRB, FOXO3, CDH2, STK39, RGL3, CRMP1, NT5E, FBXL15, SCN1B, SORCS2, CDK5R2, GALNTL6, MLLT3, SLC7A1,
PTPRA, ADRB1, GPRC5C, LYSMD2, HTRA4, TMEM192, LHX6, BRINP2, MAD2L2, IRX6, PKP1, SNX22, GNG4, POLR1C, PLAAT1, SACK1F, INHA, ASIC4, TMEM117, TPP1, GALR2, SPSB4, SSTR4, EGLN1, PIP4K2A,
PFN3, FAM131A, SLC44A5, TOX3, CPNE5, ESX1, UNC5C, ZNF281, HIPK2, LAD1, SEPTIN5, MORC4, CEMIP, NR2E1, GAB2, HGSNAT, THAP3, ZNF593, GADD45G, SCRT1, LFNG, CACNB4, CACNG2, CTTNBP2, CDH22,
KCNC1, SLC6A4, HEG1, CCKBR, LRRTM1, PAQR4, C1orf21, NT5C1A, COPS3, ATP1B2, KCNA1, RELN, DLX4, JPH1, WNT10A, HOXA10, CPEB2, RFTN1, PCDHA11, NR4A2, GNA14, PLBD1, ZBTB16, MRC2, PERP,
TOX, FOXO1, NHLRC4, ADGRG5, PEAR1, NECTIN1, PCDH11X, FGF18, MRS2, STBD1, CNNM3, HBEGF, HTRA3, PLXND1, USP3, ZNF704, FZD9, HPSE, PCDH18, LOXL3, MYNN, COL5A1, CASP7, ADAMTS2, PRRT4,
MAPK12, CNTLN, TMCC2, SGCB, DRAXIN, NSD2, COL9A3, GPR150, IGF1R, LYPD6B, RTKN, ANKRD34A, IGDCC4, PRM1, LRP3, C21orf91, ABTB3, GALNT13, FBXL8, ABHD10, STAT5A, VWC2, CACNA1D, PACSIN1, HES5,
GMFB, AXIN2, AEBP1, PTK2, BMP4, FERMT1, SEMA6B, MATN4, GFRA3, SP8, SRRD, NDUFA13, GIPC3, COLGALT1, ISG15, SEPTIN8, UBTD1, GPR50, IER5, CITED4, ANPEP, C6orf118, MTARC1, DDIT4L, FLRT2,
TENT4A, SPEG, EMILIN3, RXRA, RGS8, SEL1L3, AFF1, EEF1D, TCF21, NES, SUSD3, PPFIA2, B3GNT9, CSNK1E, PDS5B, BHLHE22, PLXNC1, HLF, NEFL, C3orf70, PCDHB15, NRXN2, RAB8B, VSTM2A, COBLL1,
HOXB4, PTPRT, KCNK13, SVEP1, WSCD2, RIPPLY2, FOXD3, SAMD5, LRP2, B3GALNT1, POLR3GL, MLLT10, LHFPL3, PROKR2, MAP3K5, FARP1, SLC10A4, DBX1, KHDC3L, TRIM65, GPR179, MAP3K8, GEMIN7, DNAAF2, PPP1R1B,
BRINP1, CCR9, CORO2B, COL4A3, CHRNA1, PCDHA3, DACH1, C1QL2, FOXC1, KIF26A, MLF1, DAGLA, LRRK2, CRTC3, ADAMTS20, OAF, ISL1, ASTN1, EOMES, UNC5A, LRRN2, ISOC1, OXTR, C12orf56, ERBB4,
TP53I13, CD70, SPTSSB, WNT3A, SNRNP48, TCERG1L, CCDC177, DRC2, TFAP2E, CAV1, PPBP, NTRK1, ADAMTS19, SRF, NEUROG2, RASSF10, VDR, TBX20, LRRC75B, SLC16A14, ALK, KGD4, TSPAN12, ZNF385B, LRAT,
ABHD8, CYP4B1, BCL6, ZIC4, SOCS7, ITPKA, FOXE1, INA, IL17RA, ATP8B1, RHOJ, RDH5, CHRNB1, GSG1L, AQP3, ALDH5A1, CADM2, SOBP, PCDHB19P, SYT12, EGFR, PHF13, SHE, WDR86, RAP1GDS1,
NDRG1, HMGA2, DNM1, SEMA5A, PLIN5, GFRA1, GPAT3, TBC1D4, BFSP1, BCL2L11, NFE2L3, NXPH1, ZNF318, WRAP73, MGLL, THRB, ATP10A, MMP24, ESRP2, CELSR1, RASL12, PIP5K1B, RSRC1, HS2ST1, PLEKHG3,
DNAH11, GNG10, GSE1, CDK14, BAIAP2, SLC30A10, ADAM12, MAL2, ZNF664, SCN3B, SOX11, NTNG2, CMTM4, RAB31, PCDHB14, HOXC9, TNFRSF19, C1QTNF4, STARD10, TSPAN18, EML6, TMEM266, HOXB5, IL10RB, DCDC2,
LGI2, SLC6A17, SLC9A2, APOLD1, NEMP1, SLC9A7, ZHX2, PARP8, ROR2, CFTR, PRRX1, ADGRV1, FBXO41, MAP3K21, JAZF1, PTX3, CELF6, LPAR1, PDX1, TMCC3, TGFBI, FAAH, CYP1B1, TBX18, SIRT1,
TLX2, GRIN3A, ASTL, GREM1, LTBP3, FJX1, SIM1, NRIP3, GLRB, HLA-A, KLHDC1, HEY2, HOMER2, PRKAG2, YAF2, HHIPL1, ABHD3, BBX, BEND7, PLXNA2, PCDHB5, ST6GAL2, MTX1, TLL2, SLC30A4,
STXBP6, CHAT, SOX13, KCNT1, RCSD1, MUC5B, DCAF12L2, IRS4, ZBTB7C, NCS1, BMAL1, SNX33, LARP1B, HMX1, PLEKHA2, SLC30A2, NR2F1, FZD3, ENTREP1, GALNT18, NPTXR, GRID1, ANTXR1, KCNQ3, FST,
LAMC2, GREB1, EPHA4, INSL3, ALDH1A3, PSMB9, VIPR1, DSCAM, BDP1, REM1, RASL11A, STXBP5, EXOC3L4, WEE2, DNAJA4, NEUROG3, PENK, INSRR, KRT1, HS3ST6, RGL1, SMO, ZMIZ1, RSPO4, LYL1,
POU4F2, DCBLD1, LRP1B, ITPKB, HOATZ, HOXB9, TLL1, UBXN2A, KCNH1, EIF5, SHISA6, SLC7A8, SYNPO, CAMK2B, CHRNA5, CACNA1I, LRG1, AKT1S1, PAX7, FOXI2, PRKCH, ANKRD33B, IMPDH1, CPD, SOX18,
JAK2, SIDT1, BATF3, INSYN1, CCDC158, GDF6, INKA2, KLHL14, HTR4, TMEM229A, SPRY4, DRD1, MARCHF3, HS1BP3, SLC35G1, MZB1, ATP2A3, FEZ1, SNPH, ZNF623, SLC6A20, NPNT, TUBA8, CXCL12, HIVEP3,
XKR4, GALR1, BUB3, MARVELD3, ADORA2A, EDEM1, DKK1, TRABD2B, FNDC3B, SEMA3D, MEIS2, GP1BB, RMDN3, ZNF521, FGF8, ZNF536, NTSR1, CD302, PPP2R2C, CYP24A1, CXXC4, ETV4, APP, HS3ST2, DKK2,
HOXC12, TLCD4, ATF3, EFNB1, SCAMP1, IL20RA, PID1, AFAP1L2, SCCPDH, SIX3, ST8SIA4, HDAC7, FOXA2, L3MBTL4, ATXN1, ECPAS, ZDHHC22, GPR26, OTX1, WNT5B, AFF2, TNFAIP2, NCAN, WNT2B, WNT7A,
GFOD1, LHX8, C9orf50, ARMC12, TMEM151A, ZNF711, PPARG, FKBP1A, ADAMTS3, TPBG, MARK1, FIGN, PHF24, SLC1A2, TIPE3, TFAP2D, CDKN2C, SLC24A4, PCGF1, TBX4, HS6ST3, CAMK2N2, RAB15, TTC7A, PCDHA2,
SYT2, FOXQ1, KCNJ12, TIPARP, KCNK2, NFIL3, BRINP3, FRAT1, SNED1, SDK1, CNTN4, CCBE1, TMEM114, KCNA7, FLNC, C1QL3, FGFR3, ADAM33, GRIN2C, SLC30A3, GCH1, GPRIN1, SLC22A17, KCNK6, PTPRM,
IGDCC3, ARL4C, IGFBP4, HOXB3, ADAM11, JHY, ATP1A3, CADM3, CLSTN2, RNF150, ADAMTS15, HTR7, CHRD, SCUBE2, PCDHGB4, PCDHGA8, ATP2B1, PTCHD1, DOCK10, IHH, KCNJ8, FZD8, GPC5, PCDHGA12, PODXL2,
PDXK, LGALS3, TST, GFRA4, UBA5, EPHA5, FXYD1, ELAPOR2, HOXD1, CCN1, C5orf47, ACP7, SERINC2, HDGFL3, APLN, BACE2, SLCO5A1, EPAS1, ALX1, MCIDAS, APBA1, SCN4A, LRRC32, EGR2, CH25H,
SLC60A1, NUAK1, SCN5A, DAB2, LHX5, DEGS2, RAI1, MYORG, CLVS2, ZFPM1, SLC22A7, GALNT12, SIX6, COCH, GATA5, EBF4, JAG1, FBXO44, SLC43A1, MYCBP2, ID2, PAX6, PIANP, NPHS2, GLIS3,
WLS, SMPD3, PLAAT5, SLC35F1, HTR2C, RNF130, LRRC3B, SLC6A2, HS3ST3A1, NKX6-1, NLRP6, FGFR2, SMUG1, PPP1R9B, RRAD, PTBP3, PRIMA1, CRTAC1, BIK, TNFRSF21, TGFB1, TRHDE, BCOR, USB1, DIO3,
ARRB1, CYFIP2, SLC25A21, LORICRIN, CDK6, PCDHA12, HES2, EPS15, TSHR, ARID3A, NFIA, TAL1, CACNB2, LRRC7, WIZ, FAM241A, UBE2M, FFAR4, TPRG1L, STC2, KEAP1, CDH8, HOXC10, TMEM181, LHFPL6,
CCND2, NSG1, GLCCI1, DGAT1, TADA1, CADPS, ADRA1B, HMGB3, GABBR2, CLDN3, DUSP5, LTB4R, PIGT, GPR83, FEV, TENM4, KCNJ4, FAM163B, ICAM5, PAX5, SOX30, HUNK, RAX, RGS6, TOB1,
PBX3, MEDAG, KCNG4, AMFR, OVOL2, YIF1B, NOL4, LHFPL4, PARP12, TGFBR3, MRI1, MSC, AVP, PTGER2, TGFBR1, ADCY1, FGF20, FBXO32, TMPRSS2, NTN1, MRPS23, ST8SIA3, FAM234B, UBASH3B, COL4A4,
KCNK1, EPHA7, LHX4, PFKFB3, AGAP2, TIMP2, FAM171B, B4GALNT4, TSLIG2, UNCX, PTPDC1, ELMOD1, EBF2, PRKD1, CCDC3, KISS1, NAB2, UBE2Q2, WIPF1, KIAA1755, GPR146, FOXD1, SLC5A1, TLCD3A, AHNAK,
LGR6, PROK2, APBB2, MALT1, HCRTR2, NOL3, DSP, PGM5, WNT5A, HRH1, FAM217B, NRP2, CLMP, NEUROD2, TIFA, PLXNA4, PHLDA1, GRIK3, DNAJC22, COL4A1, LATS2, DGKH, P2RY1, ASAP1, DMBX1,
TBC1D24, MSRB3, PTPRB, PAX4, NAV2, MINAR1, ST8SIA6, ALG3, PROX1, RASGRF1, SLC26A4, EDNRA, ITGA11, ANKRD34B, MANEAL, PON2, PRPH, KIF12, ITPR2, ZAR1, PLPPR4, AKT1, ROBO2, PAX9, TMEM132D,
RNF8, NKX2-1, DGAT2, PER2, SMARCD3, HOXC8, INTU, EDARADD, NAP1L5, SEMA3F, ZNF579, SOST, HTR1A, UGGT2, DNAAF9, PHOX2B, EPB41L1, ZFHX4, NPR3, FOXB2, ARHGDIG, FOXG1, SH3RF3, C1QL1, GALNT7,
AKAP13, SOX17, LMF1, KCNS1, GPLD1, UNC93B1, IGSF21, NXPH4, PARVA, ATAD2B, PKIB, COL8A2, PAX3, ME1, KIR3DL2, TMEM59L, CDH13, TACR3, LIMCH1, COLGALT2, MESP2, JOSD2, TMOD1, DAPK1, JDP2,
MMP17, NSUN7, PHLDB1, FSTL4, ITGB8, PYGO1, GAB1, FAXC, SLC4A4, FBXL7, GSX1, ZFP36L1, TBR1, VSTM2L, EVA1C, CRABP1, ID3, CAMKK1, MCUB, PCDHGA11, PDZRN3, PPP3CA, ANKRD63, RAPGEF4, MCHR1,
ERBIN, TBX2, PBX4, VTN, PPP2R5A, POU3F3, FAM78B, RAMP1, KCNH3, EPHX4, HSPA4L, PLAGL1, PNMA2, ARFGEF3, FRYL, TXNDC11, CTNND2, SDK2, OSBPL6, GBX1, ARFGEF1, PRDM6, MAN2A1, PRDX5, NTN3,
TNRC18, FAF1, NEGR1, PRICKLE2, BBC3, ABCB4, FHOD3, HOXD13, PTPRU, BPIFB6, EYA4, MINDY2, DMRTA2, SOX8, SLC6A11, REEP1, SIM2, POU3F2, COL12A1, ADAP2, LHFPL2, BARX2, SMAD6, ARHGAP29, MAP6,
CHST8, LTBR, RGS11, GFRA2, BOC, SNTB1, FZD6, SLC9A3, CCNO, INTS15, PRKCB, CLRN3, THSD7B, TRABD, MACROH2A2, FGF13, GHSR, PMEPA1, AVEN, HLA-DQB1, OLIG3, FHDC1, CCDC92, CCK, ARID3C,
LGI3, CAVIN1, SH3PXD2B, BAHCC1, KCNN2, PODN, GRM3, GNG8, PRDM13, TEAD4, CPNE8, LRRC26, CMTM8, CHRDL2, WNT9B, SSTR2, PDGFA, EFNA5, SLC13A3, TRIB2, IGF2R, RNF6, LARP6, RDH10, ESS2,
TACSTD2, GALNT16, BSN, PLEKHO1, LBX2, RALYL, PKNOX2, MVB12B, PHLDB3, SLC25A4, UST, GSC, ZNF367, RPS6KA4, DLK1, ARG2, ABLIM3, NHS, SCARA3, COL2A1, CDKN1C, SYNC, RBFOX1, MACROH2A1, ICA1,
MCOLN1, SCN8A, UTS2R, MYO5B, PIGZ, CAVIN3, DRGX, PLK3, FOXC2, ACE, MBOAT1, MARCHF11, SLITRK4, DTX1, CHSY1, CDC42EP1, NEUROD1, KCTD21, ADAMTS1, NCKAP5, COL24A1, AAAS, BMP7, CCIN, HS6ST2,
EPHA3, CABLES1, SFRP5, B4GALNT2, SLC27A1, YBX2, SOWAHB, HOXA3, RSPO1, MGAT4B, MXI1, HOXB13, PPIC, XRCC3, NETO2, USP43, LAMC3, NKX2-4, CYP26B1, NPR1, HSPA2, NDNF, CASR, NKX2-5, TBX3,
SEMA6A, HMGN3, PCDHGB5
